Compounds and their targets, Probes & Drugs
Organism: Homo sapiens

CADD522: FTL (biochemical pActivity 4.55)
PD148300: FTL (biochemical pActivity 4.55)
Fast Red ITR: FTL (biochemical pActivity 4.55)
PD225906: FTL (biochemical pActivity 4.55)
PD226890: FTL (biochemical pActivity 4.55)
PD227043: FTL (biochemical pActivity 4.55)
PD228409: FTL (biochemical pActivity 4.55)
N-acetyl-S-geranylgeranyl-L-Cysteine: FTL (biochemical pActivity 4.55); ALDH1A1 (biochemical pActivity 4.4); MAPT (biochemical pActivity 4.47)
PD233582: FTL (biochemical pActivity 4.55); IMPA1 (biochemical pActivity 7.3); TP53 (biochemical pActivity 7.7)
WAY-385394: FTL (biochemical pActivity 4.55); KDM4E (biochemical pActivity 4.55)
PD233026: FTL (biochemical pActivity 4.55); PKM (biochemical pActivity 5.35)
PD230358: FTL (biochemical pActivity 4.55); RORC (biochemical pActivity 4.8)
AC1PNDOP: FTL (biochemical pActivity 4.55); RORC (biochemical pActivity 4.9)
PD229748: FTL (biochemical pActivity 4.55); TP53 (biochemical pActivity 4.5)
PD231278: FTL (biochemical pActivity 4.55); TP53 (biochemical pActivity 4.9)
PD227529: FTL (biochemical pActivity 4.55); TP53 (biochemical pActivity 7.1); LMNA (biochemical pActivity 4.95)
ML213 Analog: FTL (biochemical pActivity 4.6)
ML032 Analog: FTL (biochemical pActivity 4.6)
WAY-643412: FTL (biochemical pActivity 4.6)
WAY-227525: FTL (biochemical pActivity 4.6)
PD227493: FTL (biochemical pActivity 4.6)
PD228377: FTL (biochemical pActivity 4.6)
PD231071: FTL (biochemical pActivity 4.6)
PD241872: FTL (biochemical pActivity 4.6); ADORA2B (biochemical pActivity 5.92)
WAY-625944: FTL (biochemical pActivity 4.6); ALDH1A1 (biochemical pActivity 4.4)
WAY-306309: FTL (biochemical pActivity 4.6); AMPC (biochemical pActivity 4.35)
PD061541: FTL (biochemical pActivity 4.6); AMPC (biochemical pActivity 6.25); KDM4E (biochemical pActivity 4.4)
PD217009: FTL (biochemical pActivity 4.6); CNR2 (cellular pActivity 5.1)
ML033 Analog: FTL (biochemical pActivity 4.6); HPGD (biochemical pActivity 4.55)
WAY-342235: FTL (biochemical pActivity 4.6); HPGD (biochemical pActivity 5.65)
WAY-271450: FTL (biochemical pActivity 4.6); MAPT (biochemical pActivity 4.5)
PD192514: FTL (biochemical pActivity 4.6); MAPT (biochemical pActivity 4.65); POLB (biochemical pActivity 4.05)
PD217355: FTL (biochemical pActivity 4.6); MCOLN3 (cellular pActivity 5.55)
PD219014: FTL (biochemical pActivity 4.6); MEX-5 (biochemical pActivity 4.06); RORC (biochemical pActivity 4.9)
PD061584: FTL (biochemical pActivity 4.6); RECQL (biochemical pActivity 5.35); MAPT (biochemical pActivity 5.05)
PD232808: FTL (biochemical pActivity 4.6); RORC (biochemical pActivity 4.75)
PD233747: FTL (biochemical pActivity 4.6); TP53 (biochemical pActivity 4.9); SMN1 (biochemical pActivity 4.9)
PD229572: FTL (biochemical pActivity 4.6); TP53 (biochemical pActivity 6.9); LMNA (biochemical pActivity 5.35)
PD232309: FTL (biochemical pActivity 4.6); TSHR (biochemical pActivity 6.1); AMPC (biochemical pActivity 6.15)
WAY-635094: FTL (biochemical pActivity 4.65)
